epidermolysis bullosa simplex with muscular dystrophy
Mus musculus, Alliance of Genome Resources disease annotations

An syndrome characterized by early childhood onset of progressive muscular dystrophy and blistering skin changes and that has material basis in homozygous or compound heterozygous mutation in the PLEC gene on chromosome 8q24.

Identifier: DOID:0090017
Synonyms: EBS5B; EBSMD; epidermolysis bullosa simplex 5B with muscular dystrophy; epidermolysis bullosa simplex and limb-girdle muscular dystrophy; limb-girdle muscular dystrophy with epidermolysis bullosa simplex; MD-EBS
Parent terms: is a autosomal recessive disease; is a limb-girdle muscular dystrophy; is a syndrome; is a epidermolysis bullosa simplex
Evidence codes: IEA electronic annotation; TAS traceable author statement

Associated genes (1):
- Plec (plectin): implicated, TAS (Plec<tm2Gwi>) PMID:9389647; TAS (Plec<tm1Gwi>) PMID:9389647 | implicated via orthology, IEA based on PLEC (Hsa)
